GOBP_SENSORY_PERCEPTION_OF_LIGHT_STIMULUS
Homo sapiens, MSigDB 2026.2.Hs, GO biological process

sensory perception of light stimulus

Exact source: GO:0050953

Members (156):
ABCA4, ABLIM1, ADGRV1, AIPL1, AOC2, ARR3, ATF6, ATP8A2, ATXN7, BBS2, BEST1, CABP1, CABP2, CABP4, CABP5, CACNA1F, CACNA2D4, CCDC66, CDH23, CEP250, CHM, CHRNB2, CLRN1, CNGA1, CNGA3,
CNGB1, CNGB3, COL11A1, COL18A1, COL1A1, COL2A1, CRX, CRYAA, CRYBA1, CRYBA2, CRYBA4, CRYBB1, CRYBB2, CRYBB3, CRYBG3, CRYGA, CRYGB, CRYGC, CRYGD, CRYGN, CRYGS, CRYZ, DHRS3, DRAM2, EFEMP1,
EML2, EYA3, EYA4, EYS, FSCN2, GJA3, GNAT1, GNAT2, GNAT3, GPATCH11, GPR143, GPR179, GRK1, GRM6, GRM8, GUCA1A, GUCA1ANB-GUCA1A, GUCA1B, GUCA1C, GUCY2D, GUCY2F, IMPG1, IMPG2, KCNK9, KIFC3,
KRT12, LUM, MYO7A, MYO9A, NDP, NR2E3, NRL, NXNL2, NYX, OAT, OPA1, OPA3, OPN1LW, OPN1MW, OPN1MW2, OPN1MW3, OPN1SW, OPN4, OPN5, PAX2, PAX6, PCDH15, PDE6A, PDE6B, PDE6C,
PDE6D, PDE6G, PDE6H, PITPNA, POU4F3, POU6F2, PRCD, PRPH2, PRR4, RAB28, RABGGTA, RABGGTB, RAX, RBP3, RCVRN, RD3, RDH10, RDH11, RDH12, RDH5, RDH8, REEP6, RGR, RGS16, RGS9BP,
RHO, RLBP1, ROM1, RP1, RP2, RPE65, RPGR, RRH, RS1, SFRP5, SIX3, SIX6, SLC24A1, SLC24A2, SLC4A10, TACSTD2, TGFBI, TH, TRPM1, TULP1, TULP2, TYR, UNC119, USH1C, USH1G,
USH2A, VAX2, VSX1, WFS1, WHRN, ZIC2
